Organism: Homo sapiens
Source: Enrichr library Enrichr Users Contributed Lists 2020
Set type: gene lists contributed by users
Resource: https://maayanlab.cloud/Enrichr

Genes (40):
- ANXA3 (annexin A3)
- BMX (BMX non-receptor tyrosine kinase)
- BST2 (bone marrow stromal cell antigen 2)
- BUB1B-PAK6 (BUB1B-PAK6 readthrough)
- CACNA1G (calcium voltage-gated channel subunit alpha1 G)
- CLDN11 (claudin 11)
- COL1A1 (collagen type I alpha 1 chain)
- COL1A2 (collagen type I alpha 2 chain)
- COL6A3 (collagen type VI alpha 3 chain)
- DCLK1 (doublecortin like kinase 1)
- EDNRA (endothelin receptor type A)
- FAT1 (FAT atypical cadherin 1)
- FHL1 (four and a half LIM domains 1)
- GATA6 (GATA binding protein 6)
- GREM1 (gremlin 1, DAN family BMP antagonist)
- HPSE (heparanase)
- IFI27 (interferon alpha inducible protein 27)
- IFI27L1 (interferon alpha inducible protein 27 like 1)
- IFI27L2 (interferon alpha inducible protein 27 like 2)
- LIN7A (lin-7 cell polarity scaffold A)
- LRRC17 (leucine rich repeat containing 17)
- LRRN3 (leucine rich repeat neuronal 3)
- ME1 (malic enzyme 1)
- MECOM (MDS1 and EVI1 complex locus)
- MET (MET proto-oncogene, receptor tyrosine kinase)
- PAK6 (p21 (RAC1) activated kinase 6)
- PCDH7 (protocadherin 7)
- PDLIM3 (PDZ and LIM domain 3)
- PRKAR2B (protein kinase cAMP-dependent type II regulatory subunit beta)
- RAMP2 (receptor activity modifying protein 2)
- S100A4 (S100 calcium binding protein A4)
- SERPIND1 (serpin family D member 1)
- SERTAD2 (SERTA domain containing 2)
- SLC27A3 (solute carrier family 27 member 3)
- SLC6A15 (solute carrier family 6 member 15)
- SYCP1 (synaptonemal complex protein 1)
- TFF3 (trefoil factor 3)
- TIMP3 (TIMP metallopeptidase inhibitor 3)
- TNIK (TRAF2 and NCK interacting kinase)
- VCAN (versican)

Gene set: endothelial cells
